ARCN1 (Homo sapiens): relations recorded in MSigDB transcription factor motif sets

ARCN1 has its expression controlled by ELK1; HNF4A; NF1; YY1.